Organism: Homo sapiens
Source: Rat Genome Database disease ontology annotations
Evidence codes: IAGP association of genotype and phenotype

Genes annotated directly (1):
- CDH11 (cadherin 11): IAGP from ClinVar; IAGP from OMIM; IAGP from ClinVar PMID:25741868

Disease: Elsahy-Waters syndrome
A syndrome that is characterized by brachycephaly, facial asymmetry, marked hypertelorism, proptosis, blepharochalasis, midface hypoplasia, broad nose with concave nasal ridge, and prognathism; radicular dentin dysplasia with consequent obliterated pulp chambers, apical translucent cysts, recurrent infections, and early loss of teeth; vertebral fusions, particularly at C2-C3; and moderate mental retardation.
Identifier: DOID:0080631
Synonyms: Brachioskeletogenital Syndrome; branchioskeletogenital syndrome; BSG syndrome; ESWS; hypospadias, hypertelorism, upper lid coloboma, and mixed-type hearing loss
Parent terms: is a bone development disease; is a syndrome
